microRNA: hsa-miR-3944-5p
Species: Homo sapiens
Database: DIANA-TarBase v9

Targets supported by HITS-CLIP (2):
- ARL8A (ARF like GTPase 8A)
- LIG4 (DNA ligase 4)
